Organism: Homo sapiens
Source: Enrichr library ARCHS4 TFs Coexp
Set type: genes whose expression correlates most with the named gene across public RNA-seq samples
Resource: http://amp.pharm.mssm.edu/archs4

Genes (299):
PPP1R26, RPS6KA4, B4GALT2, COL6A1, IRS1, PYGB, ATXN7L3, YKT6, LAMB2, PTBP1, GNB1, DAPK3, APP, TSPAN9, MMP14, DNAJC5, EIF4G1, DBN1, CSNK1E, BCL9L, YAP1, SPTAN1, PKD1P1, GPR107, ARHGDIA,
SH3GL1, DVL3, USP5, BCAR1, UBR4, FZR1, NCLN, SKI, AMOTL2, TMEM184B, PTMS, LAMB1, EPHA2, CRTAP, SEC16A, SACK1H, HCFC1, AP1S1, CHD4, CAVIN1, GCN1, SREBF2, SLC12A4, FGFRL1, EPHB4,
ITGA3, GPC1, MYOF, AP2B1, ADAMTS7, SEC61A1, FAM168B, PSMD3, MRC2, AKT1, LRP5, SLC4A2, MTA1, WIZ, CAPN1, FSCN1, FLII, DAB2IP, AGAP3, AP3D1, MGAT4B, NT5DC2, MYH9, SND1, CLSTN1,
CLUH, CYTH3, CEP170B, INF2, LSS, MAP4, PRAG1, CNOT12, TIMP2, SDF4, RAB11FIP3, PXDN, RABL6, PTPRS, ARHGEF17, ZC3H7B, MOGS, LRFN4, KHSRP, PLXNB1, CDC42EP1, GAS6, TMEM132A, MARVELD1, MINK1,
ATP13A2, DCTN1, CLPTM1, LZTS2, DVL1, FAT1, ARFGAP1, PRRC2A, PLEC, NCOR2, INPPL1, VAT1, ARHGEF11, SLC1A5, ZNF512B, RHBDF1, MAST2, LMNA, RRBP1, CARM1, NACC1, EXT1, MEGF8, CENPB, PTPA,
LAMC1, TMEM63B, UPF1, GTF3C1, SCAF1, NECTIN1, PLXNB2, SENP3, CDH24, EXOC7, ITPR3, GBF1, BAG6, MICALL1, FBXL19, NOMO1, DAG1, PLCB3, LOXL1, BTBD2, TBC1D9B, AFAP1, CIC, SH3PXD2B, TBC1D16,
MXRA8, HUWE1, SPINDOC, FLNA, LAMA5, GALNT2, SCRIB, EHD2, CKAP4, MAN1B1, ZBTB12, RAI1, CDK16, PIK3R2, CTIF, HDGF, PCNX3, P4HB, TNPO2, PTPRF, ARHGAP35, LLGL1, ADAM15, TRAF7, PIEZO1,
COL5A1, LASP1, GANAB, SEMA3F, SUPT6H, STRN4, FKBP10, VARS1, TRAM2, AKT1S1, HYOU1, TRIO, KDM5C, AGRN, SERPINH1, PTPRU, ERF, TAOK2, LAMP1, ITGB5, LMNB2, SCARF2, HMGXB3, CALR, CELSR2,
CD276, DDR1, SH3PXD2A, EMILIN1, LTBP2, POFUT2, MTCL2, COL6A2, NFE2L1, ZDHHC5, RP11-1212A22.1, BLTP2, PRRC2B, ACTN1, INTS1, COL16A1, MYO1C, SELENON, MTCH1, NIBAN2, ATN1, IGSF3, CDC42BPB, ATP2A2, DLG5,
TSPAN17, PLOD1, CD151, RIC8A, EIF3B, TRIM28, PLCG1, FASN, FN1, U2AF2, KLC2, DYNC1H1, PLOD3, HDLBP, KIRREL1, TNRC18, KIF1C, IRAK1, SHC1, DLGAP4, SH3BP4, TEAD3, CCND1, P3H3, PRR12,
CUL7, ACTN4, SNX33, ABL1, SLC39A7, TUBB6, ANKRD52, ARHGAP23, ZDHHC8, PIP5K1C, BSG, ILF3, PKD1, RP11-958N24.1, MAP7D1, MBD3, MFGE8, BMP1, PTPN23, COL18A1, HNRNPUL2-BSCL2, PLEKHG5, SMTN, SEPTIN9, FLNB,
SYDE1, GIPC1, EXT2, UBA1, CTNNA1, PTK7, EEF2, GPRIN1, CHPF, B4GALNT4, PRKCSH, SBF1, CLIC4, PKM, DMPK, RAD23B, SIN3B, LRP1, SMG5, NELFB, MPRIP, TTYH3, NECTIN2, MYBBP1A

Set: PLXNA1 human tf ARCHS4 coexpression
